Organism: Mus musculus
Source: miEAA, NPInter mature

microRNAs (2):
mmu-miR-665-3p, mmu-miR-1197-3p

microRNA set: NONMMUG027792
